Organism: Homo sapiens
Source: Enrichr library DisGeNET
Set type: genes associated with a disease
Resource: https://www.disgenet.org

Genes (21):
ACE, ACTN4, AGT, ALB, ALPK1, BGN, CXCL12, CYP4A11, DCN, FGF10, FGFR2, FGFR3, HIF1A, MLYCD, MPO, MUC1, MYH9, NPHS2, REN, SYNPO, VEGFA

Set: Nephrosclerosis
